# embryonic cranial skeleton morphogenesis

Organism: Danio rerio
Source: FishEnrichr library Phenotype GeneRIF Predicted zscore
Set type: genes predicted for the term from their co-expression with genes already linked to it

Genes (76):
meis3 gli1 ajuba hapln1a hmcn2 greb1 arf1 sae1 epha4a col18a1a gspt1l fzd7a ctnna1 mdka yap1 dla ttk col1a1a frem3 pcdh18b ephb4b uhrf1 ncaph hoxd4a sulf1
fgfr2 dld amotl2a fzd7b cdh2 ctbp1 wls lamb1a lama5 cemip2 znf503 cdon dvl2 wnt5b ssrp1a col4a5 lama1 chd7 nucleolin rad21a vangl2 igf2bp1 dlx5a frem1b fbn3
pbx4 ctnnb2 sox9a smo ror2 plod1a smad5 gpc4 dag1 hdac1 hcfc1a fgfr1a ptch2 gli2a prtgb gli2b ryk notch3 col4a6 lfng pard6gb smarcc1a boc sec31a id1
prdm5
